SLC35A3 (Homo sapiens): relations recorded in curated interaction databases

SLC35A3 interacts with APEX1 (BioGRID) [PMID 28986522]; CRADD (IntAct/BioGRID) [PMID 21988832]; H2BC9 (IntAct/BioGRID) [PMID 30021884]; HNF4A (BIND) [PMID 14988562]; HNRNPL (BioGRID) [PMID 28611215]; LRRC59 (BioGRID) [PMID 34079125]; MEP1B (IntAct) [PMID 27180358]; PDE2A (BioGRID) [PMID 33087821]; PDIA4 (BioGRID) [PMID 34079125]; SEC61B (BioGRID) [PMID 34079125]; SLC35A2 (IntAct) [PMID 23089177]; SYNE3 (BioGRID) [PMID 34079125]; TP63 (BioGRID) [PMID 21988832].
SLC35A3 is in a complex with MGAT1 (CORUM) [PMID 25944901]; MGAT2 (CORUM) [PMID 25944901]; MGAT4B (CORUM) [PMID 25944901]; MGAT5 (CORUM) [PMID 25944901].